Organism: Homo sapiens
Source: DisGeNET, all sources
Class: Finding

Score 0.3 or more (1):
- GOT2 (glutamic-oxaloacetic transaminase 2)

Score 0.1 to 0.3 (168):
ACAT1, ACAT2, SLC25A4, BCS1L, C1QBP, CA5A, COX6B1, COX8A, COX10, COX15, CYC1, DGUOK, DLD, ECHS1, GYS2, HMGCL, LDHA, MDH2, MIPEP, MT-ATP6, MT-CO1, MT-CO2, MT-CO3, MT-ND1, MT-ND2,
MT-ND3, MT-ND4, MT-ND5, MT-ND6, MT-TF, MT-TH, MT-TI, MT-TK, MT-TL1, MT-TL2, MT-TN, MT-TP, MT-TQ, MT-TS1, MT-TS2, MT-TV, MT-TW, NDUFA2, COXFA4, NDUFA9, NDUFA10, NDUFB8, NDUFB9, NDUFS1, NDUFS2,
NDUFS3, NDUFV1, NDUFS4, NDUFS8, NDUFV2, OCRL, OGDH, PC, PDHA1, SLC25A3, POLG, RARS1, SCO1, SDHA, SDHD, SURF1, TK2, TUFM, UQCRB, UQCRC2, SYNJ1, ST3GAL5, SLC7A7, AIFM1, PMPCB,
SCO2, TSFM, LRPPRC, WARS2, FARS2, LIAS, ADAMTS13, MRPL3, POLG2, FASTKD2, ISCU, PDSS1, MTO1, TXN2, NDUFAF3, FBXL4, HIBCH, UQCRQ, COQ2, HTRA2, ACAD9, RRM2B, PNPLA8, MRPS16, YARS2,
NDUFA13, NDUFAF1, COQ4, TACO1, LIPT1, MPC1, TRMT10C, TMEM70, RMND1, DARS2, PNPO, ATAD3A, FOXRED1, TRMU, AGK, TMEM126B, NDUFA12, TWNK, MRPS22, COQ8A, COQ9, RARS2, PDSS2, AARS2, TRMT5,
MRPS14, MRPL44, MRPS34, NDUFAF5, CARS2, NARS2, TARS2, PUS1, SLC19A3, CLPB, ISCA1, COA8, GFM2, GTPBP3, SERAC1, COX14, GFM1, PNPT1, HS6ST2, LYRM7, MTRFR, ATPAF2, NDUFAF2, TIMM50, SLC25A26,
COX20, SFXN4, MTFMT, EARS2, MICOS13, NDUFA11, NAXE, TANGO2, DNAJC19, NDUFAF6, RNASEH1, SLC25A42, NDUFS7, LIPT2, CHCHD10, SDHAF1, UQCC3, PET100

Disease: Increased serum lactate
UMLS: C1836440
